Organism: Xenopus tropicalis
Source: Gene Ontology annotations
Aspect: biological process
Evidence codes: IEA electronic annotation

Genes annotated directly (2):
- evl (Enah/Vasp-like): acts upstream of or within, IEA
- fchsd2 (FCH and double SH3 domains 2): acts upstream of or within, IEA

Further genes annotated to more specific terms (109):
- XB5901009 (uncharacterized XB5901009)
- arhgap28 (Rho GTPase activating protein 28)
- fchsd1 (FCH and double SH3 domains 1)
- brk1 (BRICK1, SCAR/WAVE actin-nucleating complex subunit)
- dbnl (drebrin like)
- ppm1e (protein phosphatase, Mg2+/Mn2+ dependent 1E)
- kank2 (KN motif and ankyrin repeat domains 2)
- rhpn1 (rhophilin, Rho GTPase binding protein 1)
- kank1 (KN motif and ankyrin repeat domains 1)
- asb2 (ankyrin repeat and SOCS box containing 2)
- arhgap40 (Rho GTPase activating protein 40)
- pick1 (protein interacting with PRKCA 1)
- vasp (vasodilator stimulated phosphoprotein)
- kank4 (KN motif and ankyrin repeat domains 4)
- sptb (spectrin beta, erythrocytic)
- LOC733735
- arhgap18 (Rho GTPase activating protein 18)
- tmod1 (tropomodulin 1)
- carmil1 (capping protein regulator and myosin 1 linker 1)
- baiap2l2 (BAI1 associated protein 2 like 2)
- tmod4 (tropomodulin 4)
- plekhg2 (pleckstrin homology and RhoGEF domain containing G2)
- LOC100496020 (adseverin)
- cyfip2 (cytoplasmic FMR1 interacting protein 2)
- vill (villin like)
- hip1r (huntingtin interacting protein 1 related)
- add3 (adducin 3)
- synpo2l (synaptopodin 2-like)
- carmil3 (capping protein regulator and myosin 1 linker 3)
- gmfg (glia maturation factor, gamma)
- capza2 (capping actin protein of muscle Z-line subunit alpha 2)
- baiap2l1 (BAI1 associated protein 2 like 1)
- cdc42ep1 (CDC42 effector protein 1)
- limk1 (LIM domain kinase 1)
- asap3 (ArfGAP with SH3 domain, ankyrin repeat and PH domain 3)
- hax1 (HCLS1 associated protein X-1)
- hcls1 (hematopoietic cell-specific Lyn substrate 1)
- sptbn4 (spectrin, beta, non-erythrocytic 4)
- arpc5l (actin related protein 2/3 complex subunit 5-like)
- nck2 (NCK adaptor protein 2)
- abitram (actin binding transcription modulator)
- cracd (capping protein inhibiting regulator of actin dynamics)
- gmfb (glia maturation factor, beta)
- rhpn2 (rhophilin, Rho GTPase binding protein 2)
- baiap2 (BAI1-associated protein 2)
- kank3 (KN motif and ankyrin repeat domains 3)
- avil (advillin)
- washc5 (WASH complex subunit 5)
- synpo2 (synaptopodin 2)
- naa80 (N(alpha)-acetyltransferase 80, NatH catalytic subunit)
- LOC101734770 (mucin-2-like)
- pfn2 (profilin 2)
- cyfip1 (cytoplasmic FMR1 interacting protein 1)
- wasf3 (WAS protein family member 3)
- hip1 (huntingtin interacting protein 1)
- dbn1 (drebrin 1)
- ssh3 (slingshot protein phosphatase 3)
- ssh1 (slingshot protein phosphatase 1)
- XB5822256 (provisional ortholog of CDC42 effector protein 2)
- arfip2 (ARF interacting protein 2)
- cotl1 (coactosin-like F-actin binding protein 1)
- LOC101730247 (dual specificity testis-specific protein kinase 1)
- arpin (actin related protein 2/3 complex inhibitor)
- ppm1f (protein phosphatase, Mg2+/Mn2+ dependent 1F)
- arpc5 (actin related protein 2/3 complex subunit 5)
- ap1ar (adaptor related protein complex 1 associated regulatory protein)
- cdc42ep3 (CDC42 effector protein 3)
- mtpn (myotrophin)
- lmod1 (leiomodin 1)
- add2 (adducin 2)
- twf2 (twinfilin actin binding protein 2)
- ssh2 (slingshot protein phosphatase 2)
- wasf1 (WASP family member 1)
- fhod1 (formin homology 2 domain containing 1)
- cdc42ep5 (CDC42 effector protein 5)
- tmod2 (tropomodulin 2)
- vil1 (villin 1)
- add1 (adducin 1)
- svil (supervillin)
- LOC100491722
- cyrib (CYFIP related Rac1 interactor B)
- cdc42ep4 (CDC42 effector protein 4)
- synpo (synaptopodin)
- mtss1 (metastasis suppressor 1, gene 1)
- tmod3 (tropomodulin 3)
- gsn (gelsolin)
- sptbn2 (spectrin, beta, non-erythrocytic 2)
- plekhh2 (pleckstrin homology, MyTH4 and FERM domain containing H2)
- twf1 (twinfilin actin binding protein 1)
- capzb (capping actin protein of muscle Z-line subunit beta)
- wasf2 (WAS protein family member 2)
- capg
- capza1 (capping actin protein of muscle Z-line subunit alpha 1)
- scin (scinderin)
- cyria (CYFIP related Rac1 interactor A)
- cdc42ep2 (CDC42 effector protein 2)
- arhgef10 (Rho guanine nucleotide exchange factor 10)
- limch1 (LIM and calponin homology domains 1)
- flii (FLII actin remodeling protein)
- nck1 (NCK adaptor protein 1)
- pfn1 (profilin 1)
- arfip1 (ARF interacting protein 1)
- lmod2 (leiomodin 2)
- arhgef10l (Rho guanine nucleotide exchange factor 10 like)
- lmod3 (leiomodin 3)
- cttn (cortactin)
- sptbn1 (spectrin, beta, non-erythrocytic 1)
- fhod3 (formin-like 3)
- LOC100485322 (brain-specific angiogenesis inhibitor 1-associated protein 2)

GO term: regulation of actin filament organization
Any process that modulates the frequency, rate or extent of actin filament organization.
Identifier: GO:0110053
Parent terms: is a regulation of actin cytoskeleton organization; is a regulation of supramolecular fiber organization
Regulates: regulates actin filament organization
Child terms with annotated genes: regulation of actin polymerization or depolymerization (81); regulation of actin filament bundle assembly (19); regulation of actin nucleation (14)
